# EPICRIPTINE

Organism: Homo sapiens
Source: Probes & Drugs

Targets (5):
- DRD1 (dopamine receptor D1): agonist
- DRD2 (dopamine receptor D2): agonist
- DRD3 (dopamine receptor D3): agonist
- DRD4 (dopamine receptor D4): agonist
- DRD5 (dopamine receptor D5): agonist
